Relations of Homo sapiens SERP1 in curated interaction databases, through Pathway Commons

SERP1 interacts with ALG3 (IntAct/BioGRID) [PMID 32296183]; APH1A (IntAct/BioGRID) [PMID 32296183]; APP (BioGRID) [PMID 21832049]; AQP6 (IntAct/BioGRID) [PMID 32296183]; AQP8 (IntAct/BioGRID) [PMID 32296183]; BIK (IntAct/BioGRID) [PMID 32296183]; BSCL2 (IntAct/BioGRID) [PMID 32296183]; CANX (HPRD) [PMID 10601334]; CD74 (IntAct/BioGRID) [PMID 32296183]; CD79A (IntAct/BioGRID) [PMID 32296183]; CRB3 (IntAct/BioGRID) [PMID 32296183]; CYBRD1 (IntAct/BioGRID) [PMID 32296183]; EBP (IntAct/BioGRID) [PMID 32296183]; FAM174A (IntAct/BioGRID) [PMID 32296183]; FAM209A (IntAct/BioGRID) [PMID 32296183]; FAM210B (IntAct/BioGRID) [PMID 32296183]; FRMD3 (IntAct/BioGRID) [PMID 32296183]; GJB3 (IntAct/BioGRID) [PMID 32296183]; GJB5 (IntAct/BioGRID) [PMID 32296183]; GKN1 (IntAct/BioGRID) [PMID 32296183]; GLP1R (BioGRID) [PMID 28597972]; GPR37L1 (IntAct/BioGRID) [PMID 32296183]; GPX8 (IntAct/BioGRID) [PMID 32296183]; HSD17B13 (IntAct/BioGRID) [PMID 32296183]; IL3RA (IntAct/BioGRID) [PMID 32296183].
SERP1 interacts with JAGN1 (IntAct/BioGRID) [PMID 32296183]; KCNF1 (IntAct/BioGRID) [PMID 32296183]; KIR2DS2 (BioGRID) [PMID 32296183]; KIR3DL3 (IntAct/BioGRID) [PMID 32296183]; LHFPL5 (IntAct/BioGRID) [PMID 32296183]; LMNA (BioGRID) [PMID 24623722]; MAX (BIND) [PMID 12808131]; MFSD14B (IntAct/BioGRID) [PMID 32296183]; MTIF3 (IntAct/BioGRID) [PMID 32296183]; MYC (BIND) [PMID 12808131]; PLPPR1 (IntAct/BioGRID) [PMID 32296183]; PROM1 (IntAct) [PMID 23084749]; REEP4 (IntAct/BioGRID) [PMID 32296183]; RIGI (BioGRID) [PMID 32513696]; SAR1A (IntAct/BioGRID) [PMID 32296183]; SCNN1A (BioGRID) [PMID 22526458]; SCNN1B (BioGRID) [PMID 22526458]; SCNN1G (BioGRID) [PMID 22526458]; SEC11C (IntAct/BioGRID) [PMID 32296183]; SEC61A1 (HPRD) [PMID 10601334]; SEC61B (HPRD) [PMID 10601334]; SGTA (BioGRID) [PMID 20516149]; SLC10A6 (IntAct/BioGRID) [PMID 32296183]; SLC22A1 (BioGRID) [PMID 31318583]; SLC22A2 (BioGRID) [PMID 31318583].
SERP1 interacts with SLC35C2 (IntAct/BioGRID) [PMID 32296183]; SSMEM1 (IntAct/BioGRID) [PMID 32296183]; STX1A (IntAct/BioGRID) [PMID 32296183]; STX2 (IntAct/BioGRID) [PMID 32296183]; STX4 (IntAct/BioGRID) [PMID 32296183]; TAF1 (BIND) [PMID 12808131]; TLCD4 (IntAct/BioGRID) [PMID 32296183]; TMEM14B (IntAct/BioGRID) [PMID 32296183]; TMEM52B (IntAct/BioGRID) [PMID 32296183]; TMEM79 (IntAct/BioGRID) [PMID 25416956]; TNFRSF9 (IntAct/BioGRID) [PMID 32296183]; VKORC1 (BioGRID) [PMID 21103663].